Disease: hypomyelinating leukodystrophy 16
Species: Danio rerio
Database: Alliance of Genome Resources disease annotations
Description: A hypomyelinating leukodystrophy characterized by onset of hypotonia, nystagmus, and mildly delayed motor development in infancy that has material basis in heterozygous mutation in the TMEM106B gene on chromosome 7p21.
Identifier: DOID:0070405
Synonyms: HLD16; TMEM106B-RELATED CONDITION
Parent terms: is a autosomal dominant disease; is a hypomyelinating leukodystrophy
Evidence codes: IEA electronic annotation

Associated genes (2):
- tmem106bb (transmembrane protein 106Bb): implicated via orthology, IEA based on TMEM106B (Hsa)
- tmem106ba (transmembrane protein 106Ba): implicated via orthology, IEA based on TMEM106B (Hsa)
